Gene list: geographic atrophy; macular degeneration
Species: Homo sapiens
Database: Harmonizome dataset GAD Gene-Disease Associations
Description: disease cluster belonging to disease group vision (Genetic Association Database)
Set type: disease
Association: gene-disease associations curated from genetic association studies
Measurement: genetic association by data aggregation from genome-wide association and other genetic association studies

Genes (7):
APOE, ARMS2, C2, C3, CFH, HTRA1, TLR3
